GO term: viral budding from plasma membrane
Species: Macaca mulatta
Database: Gene Ontology annotations
Description: A viral budding that starts with formation of a curvature in the host plasma membrane around which the virion particle assembles.
Identifier: GO:0046761
Synonyms: plasma membrane viral budding; virus budding from plasma membrane; virus budding from plasma membrane by viral capsid envelopment
Parent terms: is a non-lytic viral release; is a viral budding
Aspect: biological process
Evidence codes: IEA electronic annotation

Genes annotated directly: involved in, IEA (16):
CHMP5 CHMP4C A0A1D5QK65 CHMP3 CHMP7 CHMP4B SNTB2 A0A5F8A6J7 CHMP4A TM9SF1 CHMP2B VPS4B CHMP6 CHMP2A CHMP1B VPS4A
